Spanning component of plasma membrane
Homo sapiens, Enrichr library Jensen COMPARTMENTS

Set type: proteins located in a subcellular compartment
Resource: http://compartments.jensenlab.org/

Genes (2796):
A4GALT, ABCA1, ABCA10, ABCA12, ABCA13, ABCA3, ABCA4, ABCA6, ABCA8, ABCA9, ABCB1, ABCB10, ABCB11, ABCB4, ABCB5, ABCB6, ABCB9, ABCC1, ABCC10, ABCC2, ABCC3, ABCC4, ABCC5, ABCC6, ABCC8,
ABCD1, ABCD3, ABCF3, ABCG1, ABCG2, ABCG4, ABCG5, ABHD3, ABL1, ACE, ACE2, ACHE, ACKR1, ACKR2, ACKR3, ACKR4, ACKR5, ACP2, ACP5, ACTB, ACVR1, ACVR1B, ACVR1C, ACVR2A, ACVR2B,
ACVRL1, ADA, ADAM10, ADAM11, ADAM12, ADAM15, ADAM17, ADAM19, ADAM2, ADAM22, ADAM23, ADAM28, ADAM29, ADAM33, ADAM7, ADAM8, ADAM9, ADCY10, ADCY3, ADCY6, ADCY7, ADCY8, ADCYAP1, ADCYAP1R1, ADGRA1,
ADGRB1, ADGRB2, ADGRD1, ADGRD2, ADGRE1, ADGRE2, ADGRE3, ADGRE5, ADGRF1, ADGRG1, ADGRG2, ADGRG5, ADGRG6, ADGRL1, ADGRL2, ADGRL3, ADGRL4, ADGRV1, ADIPOQ, ADIPOR1, ADIPOR2, ADM, ADM2, ADORA2A, ADORA3,
ADRA1A, ADRA1B, ADRA2A, ADRB1, ADRB2, ADRB3, ADSL, AFDN, AGER, AGFG1, AGRN, AGRP, AGTR1, AGTR2, AICDA, AJAP1, AKAP17A, AKT1, ALB, ALCAM, ALK, ALOX5AP, ALPP, ALYREF, AMFR,
AMIGO1, AMN, ANGPT1, ANK1, ANKH, ANKRD50, ANO1, ANO10, ANO2, ANO3, ANO4, ANO5, ANO6, ANO7, ANO8, ANO9, ANPEP, ANTXR1, ANTXR2, ANXA1, ANXA2, ANXA5, ANXA7, AOC3, AOX1,
AP1M2, AP2M1, APAF1, APBB1, APEH, APH1A, APH1B, APLN, APLNR, APLP1, APLP2, APMAP, APOA1, APOE, APOL1, APP, APPL1, AQP1, AQP10, AQP11, AQP12A, AQP2, AQP3, AQP4, AQP5,
AQP7, AQP8, AQP9, AR, AREG, ARF1, ARHGEF10L, ARL6IP1, ARL6IP5, ARMCX2, ARPC1A, ARPP21, ARRB1, ARRB2, ARTN, ARV1, ASB14, ASGR1, ASGR2, ASIC1, ASIC2, ASIC3, ASIC4, ASIP, ASPH,
ASPN, ASPRV1, ASZ1, ATF4, ATF6, ATG9A, ATP11A, ATP12A, ATP13A2, ATP1A1, ATP1A2, ATP1A3, ATP1A4, ATP2A1, ATP2A2, ATP2B4, ATP2C1, ATP4A, ATP6AP1, ATP6AP2, ATP6V0A1, ATP6V0A2, ATP6V0A4, ATP6V0B, ATP6V0C,
ATP7A, ATP7B, ATP8A2, ATP8B1, ATRAID, ATRN, ATRNL1, AVP, AVPR1A, AVPR2, AWAT1, AXL, B2M, B3GNT2, B3GNT3, B4GALNT1, B4GALNT4, B4GALT1, BACE1, BACE2, BAG6, BAMBI, BANF1, BAX, BCAP29,
BCAP31, BCAR1, BCHE, BCL2L1, BCL2L10, BCL2L11, BDKRB2, BDNF, BECN1, BEND7, BEST1, BEST2, BEST3, BEST4, BFSP2, BHLHE22, BLK, BLNK, BMP1, BMP2, BMP4, BMP6, BMP7, BMPR1A, BMPR2,
BNC1, BNIP3, BNIP3L, BOK, BRS3, BSCL2, BSG, BSND, BST2, BTC, BTN1A1, BTNL2, C12orf57, C1QBP, C1R, C1S, C2CD2, C3, C3AR1, C3orf52, C3W5P5, C4B, C5AR1, C5AR2, C5orf15,
C5orf63, C8orf17, C9, CA1, CA12, CA14, CA2, CA3, CA4, CA5A, CA6, CA7, CA9, CABP7, CACNA1A, CACNA1C, CACNA1F, CACNA1G, CACNA1S, CACNG2, CACNG8, CADM1, CADM3, CADM4, CALCA,
CALCR, CALCRL, CALHM1, CALM1, CALM2, CALM3, CALN1, CALR, CAMK2B, CAMLG, CANX, CARS1, CARTPT, CASK, CASP1, CASP12, CASP2, CASP3, CASP6, CASP7, CASP8, CASP9, CASR, CAT, CATSPER1,
CAV1, CAV2, CAV3, CBL, CBLN2, CBS, CCAR1, CCK, CCKAR, CCKBR, CCL11, CCL19, CCL2, CCL21, CCL28, CCL3, CCL3L1, CCL4, CCL4L1, CCL5, CCL7, CCL8, CCND1, CCR1, CCR2,
CCR3, CCR5, CCR7, CCR8, CCR9, CD151, CD160, CD164, CD19, CD1B, CD1D, CD1E, CD2, CD200, CD200R1, CD200R1L, CD207, CD209, CD22, CD247, CD27, CD276, CD2AP, CD300A, CD300C,
CD300E, CD300LB, CD300LD, CD300LF, CD302, CD33, CD34, CD36, CD37, CD38, CD3D, CD3G, CD4, CD40, CD40LG, CD44, CD46, CD47, CD48, CD5, CD53, CD55, CD58, CD59, CD6,
CD63, CD69, CD7, CD70, CD72, CD74, CD79A, CD79B, CD80, CD81, CD82, CD83, CD84, CD86, CD8A, CD8B, CD9, CD93, CD99, CDC42, CDC50B, CDC50CP, CDCP1, CDH1, CDH11,
CDH13, CDH17, CDH2, CDH23, CDH3, CDH4, CDH5, CDH6, CDK2, CDK6, CDKN2A, CDR1, CDR2, CDSN, CEACAM1, CEACAM19, CEACAM3, CEACAM4, CEACAM5, CEACAM6, CEACAM8, CELSR1, CELSR2, CELSR3, CEMIP2,
CFAP68, CFLAR, CFTR, CGN, CHL1, CHODL, CHRD, CHRM3, CHRNA2, CHRNA3, CHRNA4, CHRNB1, CHRNB2, CHRNE, CHST10, CHST11, CHST12, CHST8, CHST9, CHSY1, CIMAP2, CISH, CKAP4, CKLF, CLCA1,
CLCA2, CLCA4, CLCC1, CLCN1, CLCN2, CLCN3, CLCN5, CLCNKA, CLCNKB, CLDN1, CLDN10, CLDN11, CLDN15, CLDN16, CLDN18, CLDN19, CLDN2, CLDN20, CLDN22, CLDN24, CLDN3, CLDN4, CLDN5, CLDN6, CLDN7,
CLDN8, CLEC10A, CLEC1B, CLEC2B, CLEC4A, CLEC4M, CLEC5A, CLEC6A, CLEC7A, CLECL1, CLIC1, CLMN, CLMP, CLN3, CLN5, CLN6, CLN8, CLPTM1, CLPTM1L, CLRN1, CLSTN1, CLTRN, CMKLR2, CMTM1, CMTM2,
CMTM3, CMTM4, CMTM5, CMTM8, CNGA1, CNGA3, CNGB3, CNIH1, CNIH2, CNIH3, CNMD, CNR1, CNR2, CNTF, CNTN5, CNTNAP1, CNTNAP2, COL13A1, COL17A1, COL25A1, COLQ, COPA, COPB1, COPZ1, CORIN,
CORT, CPD, CPE, CR1, CR2, CRB1, CRB2, CRB3, CREB1, CREB3, CREB3L1, CREB3L2, CREB3L3, CREB3L4, CRH, CRHR1, CRHR2, CRIM1, CRYBG2, CRYGD, CRYZ, CSF1, CSF1R, CSF2, CSF3,
CSF3R, CSK, CSMD1, CSMD2, CSMD3, CSN2, CSN3, CSPG4, CSPG5, CTF1, CTLA4, CTNNA1, CTNNB1, CTNNBL1, CTNND1, CTNS, CTRC, CTSA, CTSB, CTSC, CTSD, CTSL, CTTNBP2, CTU2, CUBN,
CX3CL1, CX3CR1, CXADR, CXCL1, CXCL10, CXCL11, CXCL12, CXCL16, CXCL8, CXCL9, CXCR1, CXCR2, CXCR3, CXCR4, CXCR6, CYB561, CYB561A3, CYB561D2, CYB5A, CYBA, CYBB, CYBRD1, CYC1, CYCS, CYLC1,
CYP24A1, CYP27A1, CYSLTR1, CYSLTR2, DAG1, DCBLD2, DCSTAMP, DDIT3, DDOST, DDR1, DDR2, DDX41, DECR1, DERL1, DFFA, DGAT1, DGAT2, DGKA, DGKQ, DHCR24, DHCR7, DHDDS, DHDH, DHFR, DIABLO,
DISP1, DKK1, DLEU1, DLG1, DLG4, DLK1, DLL1, DLL3, DLL4, DMD, DMRTA1, DNAJB12, DNAJB14, DNAJC1, DNAJC19, DNAJC5, DNER, DNM2, DNTT, DOK1, DPAGT1, DPM3, DPP10, DPP4, DPP6,
DPP9, DPY19L1, DRD2, DRD4, DSC2, DSC3, DSCAM, DSG1, DSG2, DSG3, DSG4, DSP, DST, DTX3, DVL1, DVL2, DYNAP, DYSF, E9PJC4, EARS2, EBAG9, ECD, ECE1, ECSCR, EDA,
EDEM1, EDN1, EDN2, EDN3, EDNRA, EDNRB, EEA1, EFNB1, EFNB2, EFNB3, EGF, EGFR, EGR1, EIF2AK3, EIF2S1, EIF3A, ELANE, ELAPOR1, ELOVL3, EMB, EMC1, EMD, EMP1, EMP2, EMP3,
ENG, ENPEP, ENPP1, ENPP2, ENPP3, ENPP4, ENTPD1, ENTPD2, ENTPD3, ENTPD5, ENTPD6, ENTPD8, EPB41, EPB41L1, EPB41L2, EPB41L3, EPB41L4B, EPCAM, EPGN, EPHA1, EPHA2, EPHA3, EPHA4, EPHB1, EPHB2,
EPHB3, EPHB4, EPO, EPOR, EPRS1, ERBB2, ERBB3, ERBB4, EREG, ERG28, ERMAP, ERN1, ERV3-1, ERVFRD-1, ERVW-1, ESAM, ESR1, ESR2, ESYT2, ESYT3, EVA1C, EVC, EXT1, EZR, F10,
F11R, F2, F2R, F2RL1, F3, F5H6K3, F5H8K0, F7, FADD, FADS2, FAHD1, FAIM2, FAM168A, FAM89A, FAP, FAS, FAS-AS1, FASLG, FASTK, FBLN7, FCAMR, FCAR, FCER1A, FCER1G, FCGR1A,
FCGR2A, FCGR2B, FCGR3A, FCGR3B, FCRL1, FCRL2, FCRL3, FCRL4, FCRLA, FES, FFAR1, FFAR2, FFAR3, FFAR4, FGF1, FGF13, FGF19, FGF2, FGF21, FGF23, FGF3, FGF4, FGF7, FGFR1, FGFR2,
FGFR3, FGFR4, FGFRL1, FIBCD1, FIS1, FITM1, FITM2, FJX1, FKBP1A, FKBP1C, FKBP8, FLII, FLNA, FLNC, FLRT1, FLRT2, FLRT3, FLT1, FLT3, FLT3LG, FLT4, FLVCR1, FOLH1, FOS, FOXI1,
FOXM1, FOXP3, FPR1, FPR2, FPR3, FRRS1, FRS2, FRZB, FSHR, FST, FURIN, FUT3, FUT7, FXYD1, FXYD2, FXYD3, FXYD4, FXYD5, FXYD6, FXYD7, FYN, FZD1, FZD10, FZD2, FZD3,
FZD4, FZD5, FZD6, FZD7, FZD8, FZD9, G3V173, G6PC1, GABBR1, GABRG2, GABRP, GAL, GAL3ST2, GAL3ST4, GALC, GALR1, GALR2, GALR3, GAPDH, GAPT, GARS1, GAS1, GAST, GBA1, GBGT1,
GCA, GCDH, GCG, GCGR, GCNT1, GCSAML, GDAP1, GDAP1L1, GDNF, GDPD1, GDPD2, GDPD4, GDPD5, GET1, GET3, GET4, GFM1, GFRA1, GGA1, GGA3, GGCX, GGT1, GH2, GHITM, GHR,
GHRH, GHRHR, GHRL, GHSR, GIP, GIPC1, GIPC2, GIPC3, GIPR, GJA1, GJA3, GJA4, GJA5, GJA8, GJB1, GJB2, GJB3, GJB4, GJB6, GJB7, GJC1, GJC3, GJD2, GKN2, GLA,
GLB1L3, GLDN, GLG1, GLI1, GLI3, GLIS2, GLP1R, GLRA1, GNA11, GNA15, GNAO1, GNAQ, GNAS, GNLY, GNRH1, GNRH2, GNRHR, GNRHR2, GOLGA2, GOLGA5, GOLIM4, GOLM1, GOLPH3, GOPC, GOT2,
GP1BA, GP1BB, GP2, GP5, GP6, GP9, GPAA1, GPBAR1, GPC1, GPER1, GPHN, GPM6A, GPM6B, GPNMB, GPR137B, GPR143, GPR15, GPR176, GPR179, GPR183, GPR3, GPR34, GPR35, GPR37, GPR39,
GPR45, GPR55, GPR6, GPR61, GPR62, GPR63, GPR75, GPR82, GPR84, GPR87, GPRC5A, GPRC5B, GPRC5C, GPRC6A, GPSM2, GRAP2, GRB10, GRB2, GREM1, GRIA1, GRIA2, GRIA4, GRID2, GRIK1, GRIK2,
GRIN1, GRIN2A, GRIN2B, GRIN2C, GRIN2D, GRINA, GRIP1, GRK1, GRK2, GRK7, GRM1, GRM2, GRM3, GRM4, GRM5, GRM6, GRM8, GRP, GRPR, GSAP, GSG1L, GSR, GSTM1, GTPBP1, GTPBP4,
GTPBP6, GUCA1A, GUCA1B, GUCA2A, GUCY2C, GUCY2D, GUSB, GYG1, GYPA, GYPB, GYPC, GZMA, GZMB, GZMK, GZMM, H2BC21, H3BPX4, HAMP, HAND1, HARS1, HAS1, HAVCR1, HAVCR2, HBA1, HBEGF,
HCAR1, HCAR3, HCG9, HCK, HCN2, HCN4, HCRT, HCST, HDX, HEG1, HEPACAM, HEPH, HFE, HGF, HGFAC, HGSNAT, HJV, HLA-A, HLA-B, HLA-C, HLA-DMA, HLA-DQA1, HLA-DRB1, HLA-E, HLA-G,
HM13, HMBS, HMGA1, HMGB1, HMGB2, HMGCR, HMOX1, HNF4A, HOPX, HPGDS, HPN, HPR, HPX, HRAS, HRH1, HRH2, HRH3, HRH4, HSA-MIR-520D-3P, HSA-MIR-520D-5P, HSF4, HSP90AA1, HSP90B1, HSPA4, HSPA5,
HSPA8, HSPG2, HTR1A, HTR1B, HTR1D, HTR1E, HTR1F, HTR2A, HTR2B, HTR2C, HTR3A, HTR3B, HTR4, HTR6, HTR7, HTRA1, HTRA2, HVCN1, IAPP, IARS1, ICAM1, ICAM3, ICAM5, IFITM1, IFITM10,
IFITM2, IFITM3, IFITM5, IFNA1, IFNAR1, IFNB1, IFNG, IFT122, IGF1, IGF1R, IGF2, IGF2R, IGFBP7, IGFLR1, IGSF1, IGSF11, IGSF8, IGSF9, IHH, IL10, IL11, IL13, IL15, IL17A, IL17RA,
IL17RB, IL18, IL1A, IL1B, IL1R1, IL1RAP, IL2, IL22RA2, IL2RA, IL2RG, IL3, IL33, IL33R, IL4, IL5, IL6, IL6R, IL7, ILDR2, ILK, IMMT, IMPG2, INS, INSIG1, INSIG2,
INSL3, INSL5, IRAG2, IRF1, IRF3, IRF6, IRS1, ITFG1, ITGA2, ITGA2B, ITGA3, ITGAL, ITGAM, ITGAV, ITGAX, ITGB1, ITGB3, ITGB4, ITIH4, ITM2A, ITM2B, ITM2C, ITPR1, ITPR3, IYD,
IZUMO1, IZUMO3, IZUMO4, JAG1, JAG2, JAK1, JAK2, JAK3, JCHAIN, JKAMP, JTB, JUN, KCNA1, KCNA2, KCNA3, KCNA4, KCNA5, KCNB1, KCNC1, KCNC2, KCNC3, KCNC4, KCND1, KCND2, KCND3,
KCNE1, KCNE2, KCNE3, KCNE4, KCNE5, KCNG3, KCNG4, KCNH1, KCNH2, KCNH5, KCNH6, KCNIP2, KCNJ1, KCNJ10, KCNJ11, KCNJ12, KCNJ2, KCNJ3, KCNJ4, KCNJ5, KCNJ6, KCNJ8, KCNK1, KCNK10, KCNK18,
KCNK2, KCNK3, KCNK4, KCNK5, KCNK6, KCNK9, KCNMA1, KCNMB1, KCNN3, KCNN4, KCNQ1, KCNQ2, KCNQ3, KCNQ4, KCNS3, KCNT2, KCNV1, KCTD7, KDR, KEL, KIAA0319, KIDINS220, KIR2DL1, KIR2DL2, KIR2DL4,
KIR3DL1, KIR3DL3, KIRREL2, KIRREL3, KISS1R, KIT, KITLG, KL, KLB, KLC1, KLK11, KLK4, KLRB1, KLRC1, KLRC2, KLRC3, KLRC4, KLRD1, KLRK1, KNG1, KRAS, KREMEN1, KREMEN2, KRT74, L1CAM,
LAG3, LAIR1, LAMP1, LAMP2, LAP3, LAPTM4A, LAPTM4B, LAPTM5, LAT, LAT2, LAX1, LAYN, LBR, LCK, LCP2, LCT, LDAF1, LDLR, LEF1, LEMD3, LEP, LEPR, LETM1, LGALS3, LGALS3BP,
LGALS4, LGALS7, LGALS7B, LGALS9, LGI1, LGI4, LGR4, LGR5, LGR6, LHCGR, LHFPL2, LHFPL3, LHFPL5, LIAS, LIF, LIFR, LILRA2, LILRA5, LILRA6, LILRB1, LILRB4, LIN7A, LINC-ROR, LINC00312, LINGO1,
LKAAEAR1, LMAN1, LMBR1L, LMTK2, LNPEP, LNX1, LPAR1, LPAR2, LPAR3, LPAR5, LPCAT3, LPP, LRCH4, LRFN2, LRFN3, LRFN4, LRG1, LRIG1, LRIG2, LRIG3, LRIT3, LRP1, LRP1B, LRP2, LRP4,
LRP5, LRP6, LRP8, LRRC19, LRRC26, LRRC32, LRRC37A, LRRC37A2, LRRC37A3, LRRC37B, LRRC4B, LRRC4C, LRRC7, LRRC70, LRRC8A, LRRC8C, LRRC8E, LRRIQ4, LRRN1, LRRN3, LRRN4, LRRTM1, LRRTM2, LRRTM3, LRRTM4,
LTA, LTB, LTB4R, LTBR, LTC4S, LTK, LY6E, LY6G6F, LY75, LY9, LY96, LYN, LYPD1, LYPD4, LYVE1, LYZ, M6PR, MACO1, MAEA, MAG, MAGI3, MALAT1, MAN1A1, MAN1B1, MAN2A1,
MAP2K1, MAP2K7, MAP3K5, MAPK1, MAPK14, MAPK3, MAPK8, MAPK8IP1, MAPK9, MAPT, MARCHF1, MARCHF11, MARCHF2, MARCHF4, MARCHF6, MARCHF8, MARCHF9, MARK2, MARVELD2, MARVELD3, MAVS, MBL2, MBOAT4, MBP, MBTPS1,
MC1R, MC2R, MC3R, MC4R, MC5R, MCAM, MCEMP1, MCFD2, MCHR1, MCL1, MCOLN1, MCOLN2, MCOLN3, MCTP1, MCTP2, MCTS1, MDK, MEG3, MEGF10, MEGF11, MEMO1, MEP1A, MEP1B, MERTK, MET,
MFHAS1, MFN2, MFRP, MFSD2A, MFSD8, MGAM, MGAT1, MGAT4C, MGST1, MICA, MICB, MIMT1, MIP, MIR7-3HG, MME, MMP1, MMP14, MMP16, MMP17, MMP2, MMP24, MMP7, MMP9, MOG, MOGS,
MOSPD1, MOSPD3, MPIG6B, MPL, MPV17L, MPZ, MPZL1, MPZL2, MRAP, MRAP2, MRPS7, MRS2, MS4A1, MS4A3, MS4A5, MS4A6E, MS4A7, MSMB, MSMO1, MSN, MST1, MST1R, MSX1, MT-CO3, MT-CYB,
MTNR1A, MTOR, MUC1, MUC12, MUC13, MUC16, MUC17, MUC2, MUC3A, MUC4, MUC5AC, MUC5B, MUSK, MX1, MXRA8, MYADM, MYC, MYCT1, MYD88, MYMK, MYOF, MYOM2, NBEAL2, NBL1, NCAM1,
NCCRP1, NCF1, NCK1, NCLN, NCR1, NCR2, NCR3, NCSTN, NDC1, NDUFA1, NDUFA6, NECTIN1, NECTIN2, NECTIN3, NEDD4, NEDD4L, NEMP1, NEO1, NETO1, NETO2, NEU3, NF1, NF2, NFASC, NGF,
NGFR, NHERF1, NHERF2, NINJ1, NINJ2, NIPA1, NKAIN1, NLE1, NLGN1, NLGN3, NMB, NMBR, NNT, NOG, NOMO1, NOMO2, NOMO3, NOS3, NOTCH1, NOTCH2, NOTCH3, NOTCH4, NOX4, NOX5, NPBWR2,
NPC1, NPC1L1, NPC2, NPFFR1, NPFFR2, NPHS1, NPHS2, NPL, NPPA, NPPB, NPPC, NPR1, NPR2, NPR3, NPS, NPSR1, NPTN, NPTXR, NPY, NR0B2, NR1I2, NRCAM, NRG1, NRG2, NRG3,
NRG4, NRP1, NRP2, NRTN, NRXN1, NSF, NTF4, NTM, NTN1, NTRK1, NTRK2, NTRK3, NTS, NTSR1, NTSR2, NUMB, NUP210, NUS1, NYX, OCA2, OCIAD1, OCLN, OCSTAMP, ODR4, OGDH,
OLR1, OMA1, OMG, OPA1, OPALIN, OPRK1, OPRL1, OPRM1, OR10A4, OR10A5, OR1A1, OR1A2, OR1G1, OR2T11, OR2W3, OR4D1, OR51E1, OR5P2, OR8B8, OR8D1, OR8D2, ORAI1, ORAI3, ORMDL2, ORMDL3,
OSTM1, OTOF, OTOP1, OTOP2, OTOP3, OXA1L, OXT, OXTR, P2RX1, P2RX2, P2RX3, P2RX4, P2RX5, P2RX6, P2RX7, P2RY1, P2RY11, P2RY12, P2RY2, P4HB, P4HTM, PAG1, PALS1, PAM, PANX1,
PAQR7, PARP1, PATJ, PBOV1, PCDH1, PCDH11X, PCDH15, PCDH8, PCDHAC1, PCDHGA3, PCNX1, PCSK5, PCSK6, PCSK7, PDC, PDGFB, PDGFRB, PDIA3, PDLIM7, PDPN, PDXP, PDZK1, PDZK1IP1, PEAR1, PEX11A,
PEX19, PEX2, PEX3, PF4, PGF, PGLYRP1, PGLYRP2, PGR, PGRMC1, PHC3, PHEX, PHF12, PHGDH, PIANP, PICK1, PID1, PIEZO1, PIEZO2, PIGA, PIGB, PIGH, PIGL, PIGM, PIGR, PIGT,
PIGZ, PIK3CD, PINK1, PIRT, PITPNM1, PITPNM2, PKD1, PKD1L1, PKD2, PKD2L1, PKD2L2, PKDREJ, PKHD1, PKP1, PLA2G1B, PLA2R1, PLAU, PLAUR, PLB1, PLCG1, PLCG2, PLEC, PLEK, PLEKHG5, PLG,
PLLP, PLP1, PLP2, PLPP1, PLPP3, PLPP5, PLPP7, PLSCR1, PLSCR4, PLXDC1, PLXDC2, PLXNA1, PLXNA2, PLXNA4, PLXNB1, PLXNB3, PLXNC1, PLXND1, PMEL, PMEPA1, PMP22, PNPLA3, PNPLA6, PNRC1, PODXL,
POM121, POMC, POPDC1, POPDC2, POU5F2, PPA1, PPARG, PPFIA1, PPFIBP1, PPIF, PPIG, PPIP5K2, PPP1R14A, PPT1, PPY, PRAF2, PRB1, PRB2, PRDM10, PRDX5, PREB, PRF1, PRIMA1, PRKD1, PRKG1,
PRL, PRLH, PRLR, PRNP, PROCR, PROKR2, PROM1, PROM2, PRR16, PRR7, PRRG2, PRRG3, PRRT2, PRSS1, PRSS36, PRSS53, PRSS57, PRSS58, PRSS8, PSEN1, PSEN2, PSENEN, PSMA7, PSMC6, PSPN,
PTAFR, PTCH1, PTCH2, PTCHD1, PTCHD3, PTCRA, PTEN, PTGDR, PTGDR2, PTGER1, PTGER3, PTGER4, PTGES, PTGFR, PTGFRN, PTGIR, PTGS2, PTH, PTH1R, PTHLH, PTK2, PTK2B, PTK7, PTN, PTPN1,
PTPN11, PTPN13, PTPN2, PTPN22, PTPN6, PTPRA, PTPRB, PTPRC, PTPRCAP, PTPRD, PTPRF, PTPRG, PTPRH, PTPRJ, PTPRK, PTPRM, PTPRN, PTPRN2, PTPRO, PTPRR, PTPRS, PTPRT, PTPRU, PTPRZ1, PTS,
PVR, PXMP2, PXN, PYCARD, PYY, QRFPR, QSOX2, R3HCC1L, RAB11A, RAB13, RAB5A, RAB7A, RABAC1, RAC2, RAET1E, RAET1G, RAET1L, RAF1, RAG2, RAMP1, RAMP2, RAMP3, RAPGEF3, RBM10, RBM12,
RBMS1, RBMS2, RBPJ, RCE1, RDH11, RDX, REN, RER1, RET, RFX6, RGR, RGS19, RGS9BP, RHAG, RHBDD1, RHBDF1, RHBDF2, RHBDL1, RHBDL2, RHBG, RHCE, RHCG, RHD, RHO, RHOA,
RHOU, RHOV, RIC3, RIGI, RLN3, RNF122, RNF128, RNF13, RNF167, RNF185, RNF186, RNF217, RNF43, ROBO1, ROBO4, ROR1, RORA, ROS1, RPA3, RPN1, RPN2, RPS5, RSPO1, RSPO4, RTN3,
RTN4, RTN4R, RTP3, RUNX2, RXFP1, RXFP2, RXFP3, RXFP4, RYK, RYR1, RYR2, S100B, S1PR1, S1PR2, S1PR3, SAG, SAMHD1, SAMM50, SCAP, SCARA5, SCARB1, SCARB2, SCARNA23, SCD, SCD5,
SCIMP, SCN10A, SCN1A, SCN4A, SCN5A, SCN8A, SCN9A, SCRIB, SCT, SCTR, SCX, SDC1, SDC2, SDC3, SDC4, SDF4, SDHC, SDHD, SDIM1, SDK1, SEC24B, SEC61A1, SEC62, SEC63, SECTM1,
SEL1L, SELE, SELENOI, SELENOK, SELENOS, SELL, SELP, SELPLG, SEMA3A, SEMA3F, SEMA4A, SEMA4C, SEMA4D, SEMA4G, SEMA5A, SEMA5B, SEMA6A, SEMA6B, SEMA6C, SEMA6D, SEMA7A, SERINC1, SERINC3, SERINC5, SERPINA1,
SERPINA4, SERPINA5, SERPINE1, SERPINE2, SERPINH1, SET, SEZ6, SEZ6L2, SFTPB, SFTPC, SGCA, SGCB, SGCD, SGCG, SGTA, SH2B1, SH2D1A, SHC1, SHH, SHISA6, SHISA9, SHPK, SIDT1, SIGIRR, SIGLEC1,
SIGLEC10, SIGLEC15, SIGLEC5, SIGLEC6, SIGLEC7, SIGLEC8, SIGLEC9, SIGMAR1, SIRPA, SIRPB1, SIRPG, SIT1, SLA, SLAMF1, SLAMF6, SLC10A2, SLC10A6, SLC10A7, SLC11A1, SLC11A2, SLC12A1, SLC12A2, SLC12A3, SLC12A4, SLC12A5,
SLC12A6, SLC13A1, SLC13A2, SLC13A3, SLC13A4, SLC13A5, SLC15A1, SLC15A2, SLC15A4, SLC16A1, SLC16A10, SLC16A2, SLC16A3, SLC16A7, SLC16A8, SLC18A2, SLC18A3, SLC19A1, SLC19A2, SLC19A3, SLC1A1, SLC1A2, SLC1A3, SLC1A4, SLC1A6,
SLC20A1, SLC20A2, SLC22A11, SLC22A12, SLC22A13, SLC22A14, SLC22A15, SLC22A2, SLC22A23, SLC22A25, SLC22A4, SLC22A5, SLC22A6, SLC22A7, SLC22A8, SLC23A1, SLC23A2, SLC24A1, SLC24A2, SLC24A4, SLC25A11, SLC25A17, SLC25A3, SLC26A1, SLC26A11,
SLC26A2, SLC26A3, SLC26A4, SLC26A5, SLC26A6, SLC26A8, SLC26A9, SLC27A1, SLC27A6, SLC28A1, SLC28A2, SLC28A3, SLC29A1, SLC29A2, SLC29A3, SLC29A4, SLC2A1, SLC2A10, SLC2A13, SLC2A14, SLC2A2, SLC2A3, SLC2A4, SLC2A5, SLC2A6,
SLC2A7, SLC2A9, SLC30A1, SLC30A10, SLC31A1, SLC31A2, SLC33A1, SLC33A2, SLC34A1, SLC34A2, SLC35A1, SLC35A2, SLC35G2, SLC37A1, SLC37A3, SLC38A4, SLC39A14, SLC39A4, SLC39A6, SLC39A7, SLC39A8, SLC3A1, SLC3A2, SLC40A1, SLC41A1,
SLC45A2, SLC46A1, SLC46A2, SLC4A1, SLC4A10, SLC4A11, SLC4A2, SLC4A4, SLC4A5, SLC4A7, SLC4A8, SLC4A9, SLC51A, SLC51B, SLC5A1, SLC5A5, SLC5A6, SLC5A7, SLC67A1, SLC6A1, SLC6A11, SLC6A12, SLC6A13, SLC6A16, SLC6A19,
SLC6A2, SLC6A3, SLC6A4, SLC6A5, SLC6A6, SLC7A11, SLC7A5, SLC7A7, SLC7A9, SLC8A1, SLC8A2, SLC9A1, SLC9A2, SLC9A3, SLC9A4, SLC9A6, SLC9A7, SLC9B1, SLC9C2, SLC9D1, SLCO1A2, SLCO1B1, SLCO1B3, SLCO1C1, SLCO2A1,
SLCO2B1, SLCO3A1, SLCO4A1, SLCO4C1, SLCO6A1, SLIT3, SLITRK1, SLITRK2, SLITRK6, SLN, SMAD2, SMAD3, SMAD4, SMAGP, SMO, SMOX, SMPD4, SNAI2, SNAP23, SNAP25, SNAP47, SND1, SNORD51, SNX17, SNX27,
SNX31, SNX5, SOAT1, SOD1, SORL1, SORT1, SOS1, SOX9, SPARC, SPG7, SPINK1, SPINT1, SPINT2, SPN, SPP1, SPPL2A, SPPL2C, SPPL3, SPTB, SRC, SREBF2, SRP54, SRPRA, SRRT, SRSF6,
SSPN, SST, SSTR1, SSTR2, SSTR3, SSTR4, SSTR5, ST14, ST3GAL3, ST6GAL1, ST6GALNAC2, ST6GALNAC3, ST6GALNAC4, ST7, ST7L, ST8SIA1, ST8SIA2, ST8SIA4, STAB1, STAC, STAC3, STARD3, STAT1, STAT3, STAT5A,
STAT5B, STAT6, STEAP1, STEAP2, STEAP3, STEAP4, STIM1, STIM2, STING1, STRA6, STT3A, STT3B, STUB1, STX18, STX1A, STX4, STX5, STX6, STX7, STX8, STXBP1, SUB1, SUCLG2, SUGCT, SULT1A3,
SUN1, SUN2, SUN5, SUSD2, SV2A, SV2B, SVOP, SYK, SYNDIG1, SYNE1, SYNE2, SYNGR2, SYNJ2BP, SYP, SYPL2, SYT1, SYT11, SYT13, SYT16, SYT17, SYT2, SYVN1, TAAR1, TAAR2, TAC1,
TAC3, TACR1, TACR2, TACR3, TACSTD2, TALDO1, TAMALIN, TAOK3, TAPBP, TARM1, TAS1R1, TAS1R2, TAS1R3, TAS2R1, TAS2R16, TAS2R31, TAS2R38, TAS2R4, TAS2R43, TAS2R46, TBK1, TBL2, TBXA2R, TCF15, TCIRG1,
TCOF1, TEK, TENM1, TENM2, TENM3, TENM4, TERT, TF, TFF3, TFIP11, TFPI, TFR2, TFRC, TG, TGFA, TGFB1, TGFB2, TGFBR1, TGFBR2, TGFBR3, TGOLN2, THBD, THPO, THUMPD1, THY1,
TIE1, TIMD4, TIMM17A, TIMP1, TIMP2, TIMP3, TJP1, TJP2, TJP3, TLCD3B, TLL1, TLR1, TLR10, TLR2, TLR3, TLR4, TLR5, TLR6, TLR7, TLR8, TLR9, TM4SF1, TM4SF18, TM4SF20, TM4SF4,
TM4SF5, TM6SF2, TM7SF2, TM7SF3, TM9SF1, TM9SF2, TM9SF3, TM9SF4, TMBIM1, TMBIM4, TMBIM6, TMC1, TMC2, TMC3, TMC4, TMC6, TMC8, TMCC3, TMCO1, TMED10, TMED2, TMED6, TMEFF1, TMEFF2, TMEM100,
TMEM106A, TMEM108, TMEM114, TMEM117, TMEM119, TMEM127, TMEM130, TMEM132E, TMEM135, TMEM144, TMEM154, TMEM161A, TMEM176A, TMEM18, TMEM182, TMEM183A, TMEM191C, TMEM198, TMEM201, TMEM204, TMEM207, TMEM225, TMEM25, TMEM33, TMEM38A,
TMEM38B, TMEM45A, TMEM45B, TMEM47, TMEM50B, TMEM59, TMEM67, TMEM86B, TMEM87A, TMEM87B, TMEM88, TMEM9, TMEM95, TMEM98, TMEM9B-AS1, TMF1, TMIE, TMPRSS11B, TMPRSS11D, TMPRSS11E, TMPRSS12, TMPRSS13, TMPRSS15, TMPRSS2, TMPRSS3,
TMPRSS4, TMPRSS5, TMPRSS6, TMPRSS7, TMPRSS9, TMTC1, TMX1, TMX3, TMX4, TNC, TNF, TNFRSF10A, TNFRSF10B, TNFRSF11B, TNFRSF12A, TNFRSF13B, TNFRSF13C, TNFRSF14, TNFRSF17, TNFRSF18, TNFRSF19, TNFRSF1A, TNFRSF1B, TNFRSF25, TNFRSF4,
TNFRSF6B, TNFRSF8, TNFRSF9, TNFSF10, TNFSF11, TNFSF12, TNFSF13, TNFSF13B, TNFSF15, TNFSF4, TNFSF8, TNFSF9, TNK2, TNMD, TNS1, TOLLIP, TOMM20, TOMM22, TOMM40, TOMM7, TOMM70, TOR1A, TOR1AIP1, TOR1AIP2, TP53,
TPBG, TPD52L2, TPM3, TPP1, TPRA1, TPST1, TPTE, TPTE2, TRABD2A, TRAF3, TRAF6, TRAPPC10, TRAT1, TRDN, TREM1, TREM2, TREML1, TREML2, TRH, TRHR, TRIM13, TRIM3, TRIM31, TRIM33, TRIM45,
TRPA1, TRPC1, TRPC3, TRPC4, TRPC5, TRPC6, TRPM1, TRPM4, TRPM5, TRPM6, TRPM7, TRPM8, TRPV1, TRPV2, TRPV3, TRPV4, TRPV5, TRPV6, TSHR, TSPAN1, TSPAN16, TSPAN2, TSPAN3, TSPAN32, TSPAN33,
TSPAN4, TSPAN5, TSPAN6, TSPAN7, TSPAN8, TSPO, TTYH1, TUBB4A, TWIST1, TXK, TXN, TYK2, TYR, TYRO3, TYROBP, TYRP1, U2AF1L4, UBE2J1, UBE2S, UBIAD1, UBL4A, UBQLN4, UCP1, UCP2, UCP3,
UHMK1, ULBP1, ULBP2, ULBP3, UNC50, UNC5A, UNC5B, UNC93B1, UPK1A, UPK1B, UPK2, UPK3A, UPK3B, UQCRFS1, USH1C, USH2A, USP19, UTRN, UTS2, UTS2R, VAMP2, VAMP3, VAMP8, VANGL1, VANGL2,
VAPA, VAPB, VASN, VAV1, VCAM1, VCL, VCP, VDAC1, VDAC2, VDAC3, VDR, VEGFA, VEZT, VIP, VIPR1, VIPR2, VKORC1, VLDLR, VMP1, VN1R1, VPREB1, VPS26A, VPS29, VPS35, VSIG4,
VSTM1, VTCN1, VTI1B, VTN, VWF, WARS1, WDR11, WDR25, WDR7, WDTC1, WFS1, WLS, WNK1, WNT1, WNT11, WNT2, WNT2B, WNT3, WNT3A, WNT5A, WNT8B, WNT9B, WT1, WWOX, XBP1,
XCR1, XIAP, XK, XKR8, XYLT1, XYLT2, YIF1A, YIPF5, YJU2B, YKT6, YME1L1, ZAP70, ZBTB25, ZDHHC3, ZFYVE9, ZNF644, ZNRF3, ZP1, ZP2, ZP3, ZP4
